# FOXA2 (forkhead box A2)

Organism: Homo sapiens
Source: ChEA3 tissue library, urinary
Content: genes co-expressed with the factor in samples of this tissue

Co-expressed genes (300):
SCGB2A1, SCGB1D4, SPDEF, SCGB2A2, BEX5, RP11-790I12.6, GLYATL2, AQP5, CCNA1, CAMP, CPLX2, RP11-1267H10.4, LEFTY1, RP11-793H4.1, RP11-704M14.2, ESR1, ELAPOR1, MROH2A, UGT2B11, DTNA, TFF3, EYA2, ZNF773, WIF1, PGR,
AC007136.1, PROSER1, SOHLH1, HHATL, CREB3L4, UGT1A6, SCGB1D1, RP11-618I10.3, KLK14, RP11-468N14.7, AMBP, KCNH3, SOX17, RP11-468N14.5, IHH, RP11-468N14.1, RPL13AP17, STX18, UGT2A3, DLX5, APOBEC1, OBP2B, GLYATL3, FAM181A, C8G,
SCGB1D2, RP11-468N14.09, PPIAP26, TMPRSS11E, RP11-710M11.1, RP5-1025A1.2, KAZALD1, ABHD17AP1, AC007908.1, RP11-274E7.2, RP11-618I10.1, ORM1, CD70, PPIAP25, PSME2P2, ORM2, RP5-1106E3.1, GAPDHP71, CDK5R2, METRN, RP13-644M16.4, XKR3, TALDO1, PANX2, RP1-203P18.1,
ZNF408, PRAME, SPANXN5, SPANXC, UGT2B10, CDC20P1, RP11-134F2.7, TRAF2, MSX1, DOK1, GAPDHP72, CSF1, UGT2B4, SPANXD, HPX, AC006483.5, CTB-102L5.4, TMEM210, NME1-NME2, PPIA, TCP11X3P, PSMC2, RP11-561B11.1, SPANXB1, F2,
HSPE1P20, GAPDHP40, IFNB1, GIP, RP11-511B7.1, CAPG, CTD-3187F8.12, UGT2B28, GAPDHP1, CTD-2616J11.11, UGT2B29P, FTH1P12, CCL26, ITIH1, TRBV10-2, METTL13, CTB-33G10.1, AHSG, ASPHD1, IMPDH1, IKBKG, RP11-24M17.3, FASTK, CACYBPP2, NSUN5,
RP11-468N14.3, RPL23AP14, PHB1P3, HP, AC104534.3, ROM1, KRT18P9, TBL3, DCDC2C, NXF3, CCDC70, HSPB1P2, BAK1, RPL9P18, HCN2, PPIAP2, F12, RP1-278E11.3, OASL, HMGB2P1, APOA4, PMVK, UGT2B17, FTH1P7, GMPSP1,
PPIAP21, APOH, ELP3, GJC2, UGT2B15, RPS8P10, RRAD, CTB-31N19.2, ARMC10P1, RP4-765C7.2, AJM1, KRT18P8, EIF4A1P7, CHMP1A, APOA1, ARHGDIA, HSPB1P1, HRAS, EEF1GP8, AKR1B1P2, TUBBP1, CCDC137, RP5-1097F14.1, AP000354.2, KRT18P22,
RP11-309L24.6, DDX54, JPT2, SERPINC1, RPS2P6, PLOD3, RP3-431A14.4, MRPS21P1, RP13-824C8.2, DLX6, LCT, RP11-254G11.1, SNRPEP2, TMEM92, RP11-1180F24.1, DEFA5, SMIM45, ADORA1, ARPC1B, DEFA6, HMX1, CRIP1, SI, ZNF282, RP5-964H19.2,
RRS1, MRM1, CCT7P1, BTG4, RPSAP61, MAT1A, GAPDHP25, RP11-570P14.1, NXT1P1, UGT1A4, AKR1B1P1, RPS4XP2, RP11-29H23.5, RPL7P54, SAPCD2, CFAP184, TK1, GPA33, PKMYT1, CTD-2005D20.1, UBL4A, SSNA1, RBM42, CTD-2192J16.15, CTD-2345M20.2,
C6orf58, AP1S1, RP11-79P5.10, PAQR4, INSM1, TIGD5, CYP3A4, PPIAP22, CHCHD2P6, YKT6, KLHL38, ACTBP8, APOC3, RP11-889L3.1, GAPDHP2, XRCC6P5, RP11-575C1.1, TF, IFIT1, RP11-959F10.4, EPHX1, CENPA, CRP, TWNK, AP000350.10,
MBD3, TFIP11, MRPL24, TRIP6, DPM2, HMGB4, DDX39A, ZNF598, RP11-65J3.6, AC008427.2, AATF, MNX1, KRT8P11, GAPDHP68, APOA2, RP11-2C24.5, KRT8P20, EEF1A1P2, RP11-545M17.3, CCNB1IP1P2, NELFB, AC018463.5, CCNHP1, TDO2, GFUS,
CYREN, B4GALNT1, P2RY11, DAXX, HSPE1P4, RP11-235D19.4, RPL21P33, PSMA5, C8orf33, MAPK8IP2, RPSAP54, RPL4P5, EIF4A1P5, FKBP4P6, CATSPER1, RP11-627K11.1, PBK, KRT18P39, ZNF668, AGPAT2, TUBB8P4, RP11-492O8.1, RAB5IF, RP11-646D13.1, AC073135.4
